# palmitoleoyl [acyl-carrier-protein]-dependent acyltransferase activity

Organism: Escherichia coli K-12
Source: Gene Ontology annotations
Aspect: molecular function
Evidence codes: IDA direct assay; IEA electronic annotation

Catalysis of the reaction: a palmitoleoyl-[acyl-carrier protein] + alpha-KDO-(2->4)-alpha-KDO-(2->6)-lipid IVA = KDO2-(palmitoleoyl)-lipid IVA + a holo-[acyl-carrier protein].

Genes annotated directly (1):
- lpxP (palmitoleoyl acyltransferase): enables, IDA PMID:10092655; IEA

Identifier: GO:0008951
Synonyms: palmitoleoyl ACP-dependent acyltransferase activity
Parent terms: is a acyltransferase activity, transferring groups other than amino-acyl groups
